Organism: Saccharomyces cerevisiae
Source: ChIP-Atlas target genes
Method: ChIP-seq peaks within 1 kb of the transcription start site, averaged over public experiments; at most 1,000 genes are listed

Genes ranked by mean peak score (456):
MRS3, DLD3, YLR162W, YLR161W, YLR159W, YLR156W, RRT15, SPO24, CIT2, ACO2, ACO1, YAT1, YAP1801, SOL3, MPC2, FLC2, ACS1, SPG4, CIT1, ACH1, YOR302W, CPA1, RAS1, CRC1, YOR316C-A,
FAA1, GDH1, VHR1, RGI2, PYC1, YJR028W, YLR256W-A, YPL257W-A, YLR157C-A, YGR027W-A, YER137C-A, YDR365W-A, YML040W, YLR227W-A, YJR026W, YPR137C-A, YAR010C, GLN1, RPS3, ARG3, YDR261C-D, YDR261C-C, YJR027W, YPR137C-B, YPL257W-B,
YLR157C-B, YER138C, ADH3, YNL054W-A, YGR038C-B, YJR029W, YGR027W-B, YLR227W-B, ADY2, YAT2, PRO3, TLD1, YER138W-A, YOL103W-A, YGR038C-A, YPR158W-A, YOR142W-A, YMR051C, YML045W-A, YGR161C-C, YER159C-A, YDR316W-A, YDR098C-A, YBR012W-A, YMR050C,
YER160C, YGR161C-D, YBR012W-B, YPR158C-C, YOL103W-B, YML039W, YOR142W-B, YPR158W-B, YMR1, CPS1, CPA2, DCD1, CRP1, JEN1, ECM11, YNL054W-B, POR1, YLR159C-A, YLR157C-C, YLR156C-A, YLR154C-H, YDR098C-B, YOR192C-B, YDR034C-D, YDR034C-C,
PUS2, YML054C-A, MET17, HRI1, YMR247W-A, RKR1, YDR365W-B, YPR158C-D, YHM2, CUS1, RHB1, YML045W, YDR316W-B, HIT1, YAR009C, UGA3, GLT1, MRX19, LYS20, YDR262W, GCD6, ESF1, BAT2, YHR214C-C, YHR214C-B,
YIL060W, SNP1, NDJ1, ADR1, GLC7, YOR192C-C, VPS71, YGR161W-C, RTS3, MTR2, FAT3, YOL155W-A, IDH2, MET4, LEU4, SMT3, SDH7, GNP1, ALD6, ARG1, YGR067C, HOR7, YAP6, SWM1, HMS2,
FUS3, YCL021W-A, YNL284C-B, YNL284C-A, YFL068W, YER190C-B, MAM3, GPD2, GPD1, YHR218W, YHL049C, YBL111C, YER189W, ARG56, YPR203W, YFL065C, PUT4, YFL067W, YAP1802, MPC3, ORM2, DIC1, MDV1, YLR154C-G, PMU1,
PGM2, PGM1, SDH9, DIP5, YIL082W-A, YGR109W-B, YGR109W-A, CAB2, CIN1, YDR210W-A, CTR3, HXT5, YHL050C, YDL085C-A, NDE2, YLR035C-A, UIP3, YML133C, YKR041W, SED1, YDR210W-B, YPR202W, YFL064C, YFL066C, YLR464W,
YEL076C-A, YDR261W-A, YLL066C, ICY1, CMC4, YLR410W-B, YGR161W-B, YFL002W-A, YCL019W, LEU2, IMD2, CRM1, FBA1, YHR219W, ARO5, YRF1-4, YEL076C, YEL075C, AQY1, YNL143C, MEP2, HOG1, CCW12, SDH1, AVT3,
YLL067C, YLR410W-A, SNU56, AMD2, YOR192C-A, YGR161W-A, YFL002W-B, YCL020W, RPL36B, MET6, IES5, PDR8, BOP2, YRF1-8, YRF1-7, YRF1-6, YRF1-5, YRF1-3, YRF1-2, YRF1-1, YPR204W, PDH1, IDP1, IDH1, COX9,
CBS1, LYS21, GDH2, RIT1, RAS2, YEL077C, MAE1, BIO2, YHB1, CPP2, ISA1, CLB6, SIP4, DPB11, CBC2, ODC1, ISF1, CRH1, COS7, NRS1, YDL012C, GRX6, YNL042W-B, EFT2, EFT1,
ATO3, ICL1, PEX27, LYS14, MSH4, PRM8, ERV14, YLR462W, YJL225C, YIL177C, CIT3, COS5, MLS1, DCP2, YGL204C, YGR146C-A, ECL1, ICS2, YBL044W, ECM13, COR1, SDS23, OLE1, COS3, COS2,
AGP2, MOR1, KEI1, ISD11, YDL009C, EXG1, TRM13, MDH2, KEL3, FUM1, ARG4, YIR018C-A, YGL007C-A, PMA1, SFC1, RPL43B, RPL37A, TYW3, UTP20, PHO81, PDR16, MLH2, SKS1, RMI1, RBP95,
TIM13, YMR046C, YMR045C, YBL005W-B, YBL005W-A, YPL060C-A, YJL114W, YJL113W, YHL009W-B, YHL009W-A, YOR394C-A, UBC8, UBC12, SPT7, YBL112C, CUP1-2, CUP1-1, TDH3, YHR054C, YDR261W-B, UBC9, UBC5, TGL2, ADE4, ATG45,
YDR170W-A, SEC7, IRR1, RHO5, HXK1, HAP4, CCC1, YBR071W, HSP26, ICL2, FCY2, ECM3, MRX21, LSM5, FTR1, ISU1, GIP3, SFG1, YBL113C, YMC2, NUP192, RSM10, ENA1, YPL257W, RAD61,
PSF1, PAU16, SER1, RPS30B, MRPS17, GCV2, FYV12, LGE1, LEE1, SUT2, YDL007C-A, RTF1, RPT2, PAU20, YNL134C, PTK1, FYV6, YCK3, GLO3, YPR063C, ROX1, RRN11, RFS1, REG2, HXT7,
HXT6, CAT2, IME1, YOR032W-A, YNL146W, AMK1, MFA2, HMS1, HIS1, CYC3, SOR2, SOR1, ROT2, OM14, IZH3, FAA3, SNQ2, NCE103, HIS4, YAH1, UBC11, TRS20, MTC4, IRA2, YBL029W,
YBL029C-A, GIS3, YMR209C, TPP1, MRPS8, DML1, AIM36, YKL068W-A, NUP100, YLR152C, YML083C, YML082W, KEL2, APJ1, SSA1, ERD2, EFB1, TMA10, TIM23, PTR2, NMA1, ACC1, HHT2, HHF2, SHM2,
SHM1, REX2, FRS1, GAC1, LSB3, HIS2

Factor: RTG1 (Rtg1p)
